Organism: Homo sapiens
Source: DisGeNET, all sources
Class: Disease or Syndrome

Score 0.3 or more (7):
ZNF423 TMEM138 TMEM237 TMEM231 CEP290 TMEM216 CC2D2A

Score below 0.1, mostly text-mined (4):
NPHP4, MKKS, RPGRIP1L, MKS1

Disease: Arima syndrome
UMLS: C1855675
